# thioesterase binding

Organism: Mus musculus
Source: Gene Ontology annotations
Aspect: molecular function
Evidence codes: IEA electronic annotation; ISO sequence orthology; ISS sequence or structural similarity

Binding to a thioesterase.

Genes annotated directly (1):
- Haus7 (HAUS augmin-like complex, subunit 7): enables, ISS; IEA; ISO

Genes annotated directly: enables, IEA; ISO (9):
- Adra2a (adrenergic receptor, alpha 2a)
- Arf6 (ARF GTPase 6)
- Cdc42 (cell division cycle 42)
- Rac1 (Rac family small GTPase 1)
- Traf1 (TNF receptor-associated factor 1)
- Traf2 (TNF receptor-associated factor 2)
- Traf3 (TNF receptor-associated factor 3)
- Traf4 (TNF receptor associated factor 4)
- Traf5 (TNF receptor-associated factor 5)

Identifier: GO:0031996
Synonyms: thiolesterase binding
Parent terms: is a enzyme binding
